Set: cytoplasmic microtubule (GO:0005881)
Species: Caenorhabditis elegans
Database: WormEnrichr library GO Cellular Component GeneRIF Predicted zscore
Set type: genes predicted for the term from their co-expression with genes already linked to it

Genes (200):
sep-1, hsr-9, magu-1, tim-1, mip-2, B0511.12, xpo-1, lin-5, mcd-1, rbc-2, ints-1, prp-8, rcor-1, sumv-1, apc-17, hecd-1, pold-1, depd-5, lex-1, C32D5.10, mcm-2, sas-1, tbcd-1, dgk-4, hmp-2,
ubr-5, hira-1, cmtr-1, rga-3, par-3, M04F3.5, F54B3.1, pqe-1, cfp-1, nhl-2, F41H10.3, crml-1, sax-2, gsox-1, Y48G1C.8, mel-28, vps-50, nefr-1, T24B8.7, pqn-20, smgl-2, sup-17, ceh-44, srgp-1, cip-2A,
R10E4.11, nfi-1, F26F2.7, kin-18, rod-1, wnk-1, D1044.6, mtm-3, dna-2, T16G12.6, C50F2.2, snrp-200, Y50D7A.8, sin-3, cpsf-1, gex-3, hum-2, emb-5, sftb-1, morc-1, citk-2, smk-1, Y79H2A.3, unc-71, vab-1,
lin-13, npp-21, ten-1, zyg-9, taf-2, F56C9.10, imb-2, tra-2, hrde-1, hcp-1, glp-1, trr-1, pis-1, mig-38, npp-3, lat-1, icp-1, npp-14, ptc-1, fnip-2, set-9, rbr-2, pqn-87, ZK688.5, him-17,
smc-3, gldr-2, mrck-1, top-2, soap-1, let-99, dpy-28, egl-27, npp-6, trpp-9, clk-2, rict-1, cam-1, K12D12.5, lin-36, let-711, mre-11, evl-14, rgr-1, met-2, cnk-1, smc-6, arid-1, dock-11, athp-1,
duo-3, him-1, snpc-4, tlk-1, maco-1, Y77E11A.7, npp-8, ama-1, mep-1, C50B6.3, eel-1, sur-2, scc-1, duo-1, lin-49, npp-15, athp-2, hrpu-1, par-4, taf-1, snf-6, T11G6.5, spt-5, cbp-1, F12F6.1,
trcs-2, klp-18, dcap-2, lst-6, ints-2, kin-4, unc-40, ulp-2, set-16, W04A8.6, egg-6, jmjd-2, F26G1.1, ppm-1.D, smc-4, apc-1, F33E11.3, brf-1, apr-1, ztf-20, drp-1, hcp-2, ubq-1, attf-3, sax-7,
let-765, npp-10, rrf-3, mask-1, atm-1, nmy-2, rig-4, Y53F4B.9, mes-4, rga-4, phf-10, let-363, scc-2, sinh-1, gcn-2, klp-19, npp-7, pqn-59, scc-3, gon-4, ani-1, ssl-1, pole-1, isw-1, bltp-2
